Small toe
Homo sapiens, Human Phenotype Ontology gene annotations

Significant reduction in both length and girth of the toe compared to the contralateral toe, or alternatively, compared to a typical toe size for an age-matched individual.

Identifier: HP:0030031
Parent terms: is a Aplasia/Hypoplasia of toe

Genes with this phenotype in their diseases (1):
- ZFX (zinc finger protein X-linked): intellectual developmental disorder, X-linked, syndromic 37 (OMIM:301118, 1/18)
